Organism: Homo sapiens
Source: Harmonizome dataset WikiPathways Pathways 2024
Set type: pathway
Association: protein-pathway associations from curated pathways
Measurement: association by literature curation

Genes (19):
ABCB11, ABCB4, BAAT, CYP3A4, CYP7A1, CYP8B1, FGF19, FKBP5, IP6K3, IRS2, NR0B2, NR1H4, PPARGC1A, RXRA, SLC10A1, SLC27A5, SLCO2B1, SULT2A1, UGT2B4

Gene set: Farnesoid X receptor pathway
Link: https://www.wikipathways.org/pathways/WP2879.html
